# HIST1H4A

Organism: Homo sapiens
Source: Enrichr library BioPlex 2017
Set type: proteins that physically interact with the named protein or belong to its complex
Resource: http://bioplex.hms.harvard.edu/

Genes (26):
SHPRH, CHAF1A, SUPT16H, NASP, ATP1A2, RBBP4, MYH8, ATRX, ATP1A4, TUBA3C, ATP2A1, ASF1B, MCM4, ACACB, IPO4, HAT1, MCM6, MCM7, MCM2, NPAT, MMS22L, SSRP1, CHAF1B, DAXX, TONSL,
RBBP7
